# Abamectin B1a

Organism: Homo sapiens
Source: Probes & Drugs

Targets (4):
- HSPD1 (heat shock protein family D (Hsp60) member 1): biochemical pActivity 4.82
- GROL: biochemical pActivity 4.76
- HSPE1 (heat shock protein family E (Hsp10) member 1): biochemical pActivity 4.82
- GROS: biochemical pActivity 4.76
